GO term: cellular response to vasopressin
Species: Rattus norvegicus
Database: Gene Ontology annotations
Description: Any process that results in a change in state or activity of a cell (in terms of movement, secretion, enzyme production, gene expression, etc.) as a result of a vasopressin stimulus.
Identifier: GO:1904117
Parent terms: is a cellular response to peptide hormone stimulus; is a response to vasopressin
Aspect: biological process
Evidence codes: IDA direct assay; IEP expression pattern; ISO sequence orthology; ISS sequence or structural similarity; NAS non-traceable author statement

Genes annotated directly (7):
- Adcy6 (adenylate cyclase 6): involved in, ISS; ISO
- Cdc6 (cell division cycle 6): involved in, IEP PMID:12063292
- Plcb1 (phospholipase C beta 1): involved in, IDA PMID:11377826
- Rangap1 (RAN GTPase activating protein 1): involved in, IEP PMID:22811487
- Scnn1a (sodium channel epithelial 1 subunit alpha): involved in, NAS PMID:24419567
- Scnn1b (sodium channel epithelial 1 subunit beta): involved in, NAS PMID:24419567
- Scnn1g (sodium channel epithelial 1 subunit gamma): involved in, NAS PMID:24419567

Complexes and other annotated entities (1):
- Amiloride-sensitive sodium channel complex, alpha-beta-gamma: involved in, NAS PMID:24419567
